Organism: Caenorhabditis elegans
Source: WormBase anatomy annotations

Genes expressed here (1):
- lin-29 (C2H2-type domain-containing protein;Zinc finger transcription factor lin-29): WBPaper00003403

Structure: B.alapap
post-embryonic cell of pedigree B.alapap
Identifier: WBbt:0007051
Parent terms: is a post-embryonic cell
